Gene list: MAFB
Species: Mus musculus
Database: Enrichr library JASPAR PWM Mouse 2025
Set type: genes with a predicted binding motif of a transcription factor near the promoter
Resource: https://jaspar.elixir.no/

Genes (2196):
Aadacl2, Aadacl4, Aatf, Abca4, Abcb1b, Abcc3, Abcc5, Abcd3, Abi3bp, Ablim2, Abra, Abracl, Abt1, Abtb1, Acaa1a, Acaa2, Acadm, Acd, Ace, Ace2, Ackr2, Ccr9, Acmsd, Acot1, Acot12, Acot4,
Acox1, Acp6, Acr, Acsbg1, Actc1, Actl6a, Actr10, Actr1b, Acvr2b, Adam20, Adam22, Adam9, Adamtsl3, Adamtsl5, Adar, Adat3, Adcy10, Adcy7, Adgrg6, ADH6, Adh7, Adhfe1, Adm2, Adora3, Adra1b,
Adra2c, Adrm1, Adsl, Afg2b, Agbl5, Agxt, Aida, Aifm2, Ak5, Akap14, Akap8l, Akr1b10, Aldh18a1, Aldh1a1, Aldh1b1, Aldh1l2, Aldh3b2, Aldh9a1, Aldoc, Alg2, Alkbh5, Alkbh7, Allc, Alox8, Alpk1,
Alpk2, Alyref, Ammecr1l, Amn, Amotl1, Anapc4, Ang, Angel1, Angpt1, Angptl8, Ankrd10, Ankrd23, Ankrd34c, Ankrd44, Ano7, Anxa7, Aoah, Aoc1, Aoc2, Ap2m1, Ap3s2, Ap4s1, Apoa4, Apobec4, Apoh,
Apol7a, Appl1, Aqp4, Aqp9, Arel1, Arfgap3, Arfrp1, Arg2, Arhgap32, Arhgap4, Arhgap40, Arhgap42, Arhgap9, Arhgef10l, Arhgef16, Arhgef19, Arhgef33, Arhgef9, Arl2, Arl5b, ARMCX5-GPRASP2, Arpp19, Arrdc5, Arsj, Asb8,
Ascc3, Ash2l, Asic2, Asic4, Asphd2, Asprv1, Aste1, Atad1, Atf3, Atf5, Atf6b, Atf7ip, Atg4b, Atg4d, Atoh7, Atp10d, Atp13a5, Atp2b4, Atp5me, Atp5mf, ATP5MGL, Atp5mj, Atp6v0d2, Atp6v1c1, Avpi1,
Avpr2, B3galt4, B3galt9, B3gnt2, B3gnt4, B3gnt5, B9d1, Baat, Barhl2, Baz1a, Bbox1, Bbs4, Bbs5, Bckdk, Bcl2a1a, Bcl7b, Bclaf3, Bco2, Becn1, Bhlhe22, Bhlhe23, Bhmt, Blnk, Bltp3b, Bmp15,
Bmp5, Borcs7, Bphl, Bpifa1, Bpifa3, Bpifb4, Brip1, Brsk1, Brwd3, Bsn, Bsnd, Bspry, Btbd8, Btf3l4, Btg2, Bub1, BUB1B-PAK6, C1galt1c1, C1qb, C1ql2, C1qtnf4, C1ra, Cables1, Cabp2, Cacna2d4,
Cacul1, Cage1, Calcrl, Calhm6, CALML5, Calr, Capn13, Capn7, Capns2, Capza2, Card14, Carns1, Casc3, Caskin1, Casp6, Catip, Catsper1, Catspere1, Catsperz, Cav3, Cbr1, Cc2d2a, Ccdc124, Ccdc126, Ccdc13,
Ccdc136, Ccdc154, Ccdc158, CCDC169-SOHLH2, Ccdc195, Ccdc200, Ccdc25, Ccdc28a, Ccdc66, Ccdc71, Ccl2, CCL21, CCL23, Ccl27a, Ccl5, Ccl8, Ccm2, Ccnk, Ccnl2, Ccr2, Ccr8, Cct6b, Cd109, Cd164l2, Cd1d1,
Cd2, Cd200r1, Cd209a, Cd209b, Cd226, Cd27, Cd274, Cd300c, Cd300lf, Cd40lg, Cd53, Cd59a, Cdc34, Cdc42ep3, Cdc42se2, Cdc5l, Cdh15, Cdh19, Cdh23, Cdhr4, Cdhr5, Cdk15, Cdk20, Cdk2ap1, Cdk3,
Cdk4, Cdk5, Cdkl2, Cdrt4, Cdsn, Cdx4, Cela3a, Celf2, Cenpc1, Cep170b, Cep44, Cep83, Cep85, Cer1, Cers2, Ces1g, CES2, CES3, Cfap210, Cfap299, Cfap73, Cfap91, Cfap97d1, Cfi, Cflar,
Chadl, Chaf1b, Champ1, Chchd1, Chchd2l2, Chchd6, Chct1, Chd1l, Chd9, Chia1, Chodl, Chordc1, Chrm2, Chrm5, Chrna2, Chst9, Cib4, Ciita, Cimip2a, Cimip4, Cimip6, Cimip7, Cinp, Cip2a, Cited2,
Cks1b, Clca1, Cldn11, Cldn20, CLDN34, Cldn8, Clec1a, Clec2d, Clec4a2, CLEC4C, Clec4g, Cln5, Clnk, Clptm1l, Clstn1, Clvs1, Cmtm1, CMTM2, Cmtm6, Cnga2, Cngb3, Cnih4, Cnnm3, Cnot6l, Cntd1,
Cntn2, Cntn3, Coa3, Col17a1, Col6a5, Col6a6, Col9a2, Colec11, Cops3, Cops5, Coq8a, Corin, Cort, Cox18, Cox4i2, Cox5b, Cox6a2, Cox7a1, Cox7b2, Cpa1, Cpa4, Cpa6, Cpap, Cpne3, Cpne7,
Cpxm1, Crabp1, Cramp1, Crat, Creb3l3, Creb3l4, Crisp3, Crmp1, Crtc2, Cryab, Crybb1, Crygn, Cryzl1, Csf2, Csgalnact2, Csnk2b, Cspp1, Csrp1, Cst3, CST9L, Csta1, Cstpp1, CT45A10, CTAG1B, CTAGE9,
Ctf1, Ctsf, Ctxn3, Ctxnd2, Cul1, Cwf19l2, Cxcl10, Cxcl9, Cxcr2, Cyb561a3, Cybb, Cylc1, Cyp19a1, Cyp1a2, CYP2A7, Cyp2r1, CYP3A5, Cyp4b1, CYP4F12, CYP4F2, CYP4F8, Cyp4v3, Dab2, Dand5, Dapp1,
Dars1, Dcaf12, Dcaf12l2, Dcaf17, DCAF8L1, Dcp1a, Dctn1, Dctn2, Dcun1d1, Ddx18, Ddx3y, Ddx41, Ddx56, Def8, Defa6, DEFB115, DEFB130B, DEFB132, Degs1, Dele1, Dennd10, Dennd2d, Dennd6a, Depdc1b, Depp1,
Des, Desi2, Dffa, DGCR6L, Dhx58, Dhx8, Diaph3, Dkk3, Dlc1, Dlec1, Dlgap1, Dlgap2, Dlk2, Dmap1, Dmpk, Dmtf1, Dnaaf3, Dnah1, Dnah14, Dnah2, DNAH7, Dnai7, Dnaja3, Dnajb5, Dnajc14,
Dnajc16, Dnajc25, Dnase1l2, Dnase1l3, Dnase2a, Dnmt3a, Dnpep, Dock10, Dok5, Dop1a, Dpep1, Dpep2, Dph2, Dpp10, Dpp8, Dppa3, Dpyd, Dqx1, Drc1, Drc2, Drd1, Drg2, Dsel, Dsg1a, Dsg2,
Dtd1, Dtd2, Dtx4, Dus2, Dusp10, Dusp11, Dusp14, Dusp21, Dusp28, Dxo, Dync2li1, DYNLT1, DYNLT2, Dyrk1b, Dzank1, Dzip1l, E2f4, Ear3, Ebf4, Eddm3b, Efemp2, Efhc1, Egf, Egfl7, Egfr,
Egr2, Ehhadh, Ei24, Eif1ax, Eif2d, Eif3a, Eif3g, Eif4g1, Eipr1, Elac1, Elavl4, Elf5, Eloa, Emb, Emc3, Engase, Eno1, Enpp3, Enthd1, Entrep3, Ep400, Epg5, Ephx1, Eppk1, Eps15l1,
Eps8l2, Ercc5, Erfl, Eri2, Ermard, Ermp1, ERVFRD-1, Etfbkmt, Etfrf1, Evc, Evi2b, Evi5l, Exd1, Ext2, F13b, F2rl3, F5, Fabp1, Fabp2, Fabp7, Faf1, Fam110b, Fam110d, Fam111a, Fam120a,
Fam131a, Fam167a, Fam171a1, Fam174b, Fam186a, Fam20a, Fam20c, Fam217a, Fam219a, Fam220a, FAM236B, Fam241b, Fam3d, FAM47E-STBD1, FAM9B, Fancd2, Fancd2os, Fank1, Fasl, Fastkd5, Fate1, Faxdc2, Fbxo17, Fbxo32, Fbxw10,
Fbxw20, Fcf1, FCGR2C, Fdcsp, Fem1c, Fer1l6, Fetub, Ffar3, Fgd2, Fgd3, Fgd6, Fhl5, FKBP1C, Fkbp5, Flot2, Flt3, Flvcr1, Fmo1, Fmo3, Fmo4, Fn1, Fndc1, Fndc11, Fnip1, Foxa3,
Foxp3, Foxr2, FPGT-TNNI3K, Fpr2, Frey1, Frmd7, Fsd1l, Fshb, Fstl1, FTL, Fundc2, Fut8, Fut9, Fxyd3, Fxyd7, Fyn, Fzd8, G2e3, G6pc1, Gabrb3, Gabrr1, Gabrr2, Gabrr3, Gadd45a, Gal3st3,
Galnt11, Galnt17, Galnt9, Galntl6, Galp, Gapdh, Garin1b, Gatad1, Gbp2, Gbp4, Gbp5, Gbp6, Gcc1, Gcm1, Gcnt7, Gdf5, Gdi1, Gdnf, Gemin8, Ghrhr, Ghrl, Gigyf1, Gimap4, Gimap5, Glb1l2,
Glb1l3, Glmn, Glra2, Cycs, Gmip, Gmnn, Gna11, Gnai2, Gnao1, Gnas, Gnat1, Gnb5, Gng12, GNG5B, Gnpda1, Gnpda2, Gnpnat1, Gnrhr, Gns, Golt1a, Gpank1, Gpat2, Gpatch2, Gpatch2l, Gpd1,
Gper1, Gpihbp1, Gpm6a, Gpnmb, Gpr141, Gpr142, Gpr143, Gpr149, Gpr153, Gpr161, Gpr171, Gpr31, Gpr34, Gpr50, Gpr61, Gpr85, Gpx3, Gramd2b, Grhl3, Gria3, Grk6, Grm3, Grm7, Gsdmc, Gsdme,
Gsg1, Gsk3b, Gstp1, Gstt2, Gstt4, Gtsf1, GUCA1ANB-GUCA1A, Gucy2f, Gsr, Gys2, Gzma, Gzmb, Gzmm, H2ab2, H2ac1, H2ac4, H2al3, H2bc1, H2bc13, H2bc18, H2bc4, H2BC5, H4C15, H6pd, Hacd2,
Hacd3, Hamp, Havcr1, HBA2, Hbq1a, HCAR3, Hdac10, Hdac8, Heatr3, Heatr4, Hemgn, Henmt1, Hepacam, Heph, Herpud1, Hfe, Hgh1, Hhip, Hibadh, Hint1, HLA-DRA, Hmcn1, Hmox2, Hnrnph2, Hoatz,
Hook3, Hopx, Hormad1, Hoxa10, Hoxb6, Hprt1, Hrct1, Hsd17b6, Hsd17b7, Hsd3b1, HSFY1, Hspa12b, Hspb8, Hspbap1, Hsph1, Htr5a, Hus1, Hydin, Hykk, Iba57, Icam2, Ido2, Ier5, Ifi211, Ifi30,
Ifi35, Ifi44, Ifi44l, Ifit1bl2, Ifit3, Ifna7, Ifne, Ifrd1, Ift140, Ift172, Ift22, Ift27, Ift38, Igdcc3, Igfbp1, Iglon5, Igsf1, Igsf23, Il12rb1, Il13ra2, Il17f, Il18, Il18bp, Il21, Il22,
Il25, Il27ra, Il2ra, Il34, Il36a, Il36rn, Il4, Il4i1, Il4ra, Il5, Il7, Ilf2, Impact, Impdh2, Impg1, Impg2, Ing4, Inhca, INS, Insyn2b, Ints1, Ints5, Ints6l, Ip6k3, Ipo4,
Iqub, Irak3, Irak4, Irf2bpl, Irf3, Irgm1, ISOC2, Ist1, Itga10, Itgb6, Itgb7, Itln1, Itm2c, Itpr2, Jkamp, Jun, Katnal1, Kbtbd3, Kbtbd4, Kcne2, Kcnh5, Kcnip1, Kcnj1, Kcnj13, Kcnj3,
Kcnk1, Kcnma1, Kcnmb3, Kcnn3, Kcns2, Kcnt1, Kcnv2, Kctd15, Kctd17, Kctd8, Kdelr2, Kdm4a, Kdm4b, Kdm4d, KHDC1L, Khdc4, Kif18a, Kif2b, Kif4-ps, KIR2DL4, Kirrel3, Kiss1, Klc4, Klhdc7b, Klhl21,
Klhl34, Klhl35, Klhl38, Klk1, Klrb1, Klrc1, Klrk1, Kmo, Kptn, Krt16, Krt2, Krt33a, Krt36, Krt4, KRT6C, Krt77, Krt84, KRTAP10-11, KRTAP13-2, KRTAP13-3, Krtap16-1, Krtap29-1, KRTAP4-12, KRTAP4-3, KRTAP4-5,
KRTAP5-11, L3mbtl1, Lacc1, Lancl2, Lap3, Lasp1, Layn, Lbx1, Lca5l, Lce1m, Lcmt2, Lcn9, Lct, Ldah, Ldb3, Ldhd, Ldlr, Lect2, Lelp1, Lep, Lgals12, LGALS14, Lgmn, Lgsn, Lhfpl5,
Lhpp, Lin7a, Lingo4, Lipk, Lipm, Lipn, Lix1, Llgl1, Lman2, Lman2l, Lmbr1, Lmtk2, Lmtk3, LOC107987479, LOC112694756, LOC124905743, Lonp1, Loxhd1, Loxl3, Lpar2, Lrif1, Lrig3, Lrit2, Lrp10, Lrrc20,
Lrrc26, Lrrc27, Lrrc30, LRRC37A2, Lrrc3b, Lrrc4, Lrrc41, Lrrc4c, Lrrc71, Lrrfip2, Lrrtm4, Ltbp1, Luzp2, Ly6g5b, Ly6g6f, LY6S, Lyg1, Lypd2, Lyplal1, Lyrm1, Lyrm7, Lysmd3, Lyve1, Lzts1, Lzts3,
M6pr, Madd, Mael, Mafg, Magea10, Mageb18, Mageb6-ps, Magi1, Magi3, Magohb, Mal2, Manbal, Map3k7, Map3k8, Map4k1, Map4k2, Mapda, Mapk7, Mast4, Mau2, Mboat7, Mbtd1, Mc2r, Mcc, Mcemp1,
Mcidas, Mcm5, Mcm7, Mctp1, Mdfic2, Med10, Med6, Med7, Meig1, Meioc, Meox1, Mettl13, Mettl14, Mettl15, Mettl21a, Mettl4, Mfap1a, Mgat4d, Mgat5, Mib2, Mical3, Mier1, Mims2, Mipep, Mkln1,
Mlip, Mllt10, Mlst8, Mlxipl, Mmab, Mmachc, Mmp12, Mmp13, Mmp14, Mmp16, Mmp19, Mmp3, Mmp8, Mmp9, Mob3a, Mocos, Mogat2, Mogs, Morn3, Mplkip, Mpp3, Mpv17, Mpz, Mpzl3, Mrc2,
Mrgprg, Mrgprx1, Mroh2a, Mroh5, Mroh9, Mrpl1, Mrpl37, Mrpl38, Mrpl51, Mrpl57, Mrps11, Mrps24, Mrps30, Ms4a1, Ms4a12, Ms4a14, MS4A4E, MS4A6A, Msantd5, Msh2, Mstn, Mta3, Mtcl3, Mtif3, Mtmr9,
Muc16, Muc20, MUC3B, Muc5b, Musk, Mutyh, Mx1, Mxi1, Mybphl, Mycbpap, Mycn, Myef2, Myf6, Myh7b, Myl3, Mylk4, Myt1, Naa10, Naa20, Nadsyn1, Nanos1, Nanos2, Nans, Nap1l1, Nap1l4,
Napsa, Nat10, Nat14, Nat8, Nbas, Ncapd2, Ncbp2, Ncbp2as2, Ncf4, Ncor1, Ndst4, Ndufa2, Ndufa3, Ndufab1, Ndufaf6, Ndufb11, Ndufb6, Ndufb8, Ndufc2, Ndufs3, Ndufs7, Necab3, Nedd1, Neil2, Neil3,
Neu3, Neurl1a, Neurl4, Nfat5, Nfib, Nfrkb, Nfu1, Nhlrc3, Nhp2, Nhs, Niban2, Ninj2, Nipal1, Nipbl, Nlrp10, Nlrp2, Nlrp4e, Nme5, Nme7, Nme8, Nmnat2, Nms, Nmur2, Noazfp, Noct,
Nol12, Nol6, NOMO3, Nop10, Nopchap1, Nox1, Nox3, Nox4, Noxred1, Npc1, Npepl1, Nphp1, Nprl3, Nptx2, Npvf, Nr1d1, Nr1d2, Nr2c2ap, Nrde2, Nrg3, Nsmce4a, Ntn4, Nuak1, Nubpl, Nucb1,
Nucks1, Nudt19, Nudt21, Nudt22, Nuf2, Nup160, Nup214, Nup50, Nupr1, Nutf2, Nwd2, Nxf2, Nxnl1, Nyx, Oas1b, Ocstamp, Ogfod1, Ola1, Olah, Omd, Omg, Oosp2, Opa3, Opalin, Opn4,
Oprk1, Or10a3, Or10ad1, OR10AG1, OR10G2, Or10g3, Or10g9, OR10H2, OR10H3, Or10j5, Or10q1, Or10v1, Or10x1, Or11h4, Or11h7, OR12D3, Or13d1, Or13j1, OR14A2, OR14C36, OR1A2, Or1b1, OR1I1, Id3, Or1m1,
OR2A1, Or2a14, Or2ag2, OR2AK2, Or2b11, Or2d3, Or2h1, OR2T5, OR2T7, Or2w1, Or2w3, Or2y1, Or3a1, OR4A16, Or4b1, Or4c11, Or4c15, OR4C16, OR4C45, OR4C46, OR4C5, OR4C6, Or4e2, Or4f17, Or4k2,
Or4q3, OR4X2, Or51b6, Or51f1, Or51m1, Or52a5, Or52b6, Or52d1, Or52e5, OR52E6, Or52j3, Or52l1, Or52n1, Or52r1, Or56a4, Or56b1, OR5AC2, Or5al1, Or5an1, Or5as1, Or5b12, OR5B2, Or5b3, Or5d14, Or5d18,
Or5d3, OR5F1, OR5H15, OR5K2, Or5k3, OR5L1, OR5M1, Or5m9, OR5P2, OR5T2, OR5T3, OR5W2, Or6b3, Or6c2, Or6c65, Or6k3, OR7A17, OR7D4, OR7E24, OR7G1, OR7G2, Or8a1, Or8d1, OR8G3, OR8G5,
OR8H3, Or8k3, OR8K5, OR8U1, Or9a2, Or9g4, Or9i1, Or9k2, Or9q1, Orm2, Oser1, Otc, Otoa, Otol1, Otud7a, Otud7b, Oxgr1, P2rx2, P2ry12, P4hb, Pabpn1, Pacrgl, Pacs2, Pafah1b2, Paics,
Paip2, Palm, Pam16, Pank2, Panx1, Paox, Paqr7, Pard6a, Pard6b, Parp4, Pate4, Patl1, Pbx2, Pbx4, Pcbd2, Pcdh12, Pcdha4, Pcdha5, Pcdha8, Pcdha9, Pcdhb16, Pcdhb4, Pcdhb5, Pcdhga2, Pcdhga4,
Pcdhga5, Pcdhga7, Pcif1, Pck2, Pde4b, Pde6b, Pde6c, Pdgfd, Pdpk1, Pecam1, Pepd, Pex2, Pfkfb3, Pfn1, Pgam2, Pgap3, Pgm2l1, Phactr3, Phc1, Phf11, Phf7, Phgdh, Phka2, Phospho2, Phykpl,
Pi15, Pierce1, Pigh, Pigl, Pigt, Pikfyve, Pir, Pkd2l2, Pla2g10, Pla2g15, Plac8l1, Plat, Pld3, Plekha1, Plekha4, Plekha8, Plekhh2, Plekho2, Plekhs1, Plgrkt, Plin4, Plpp2, Plppr3, Plscr5, Pmvk,
Pnkd, Pnma8b, Pnrc1, Pnrc2, Podnl1, Poglut2, Pola1, Pole3, Polr1d, Polr2a, Polr3e, Polr3f, Pon3, Popdc2, Potefam1, Pou2af1, Pou2af2, Ppef2, Ppfia1, Ppfia2, Ppm1a, Ppp1r15a, Ppp1r17, Ppp1r1a, Ppp1r37,
Ppp1r3g, Ppp2r2b, Ppp2r3a, Ppp4r1, Ppp4r3c1, Ppy, PRAMEF7, Prc1, Prdx4, Prdx5, Preb, Prickle1, Prim2, Prkcq, Prkcsh, Prkd2, Prl, Prnd, Prnp, Procr, Prpf39, Prph2, Prps1l1, Prr14l, Prr19,
PRR23B, Prr5, Prrc2a, Prss2, Prss22, Prss38, Prss54, Prss58, Prx, Prxl2c, Psd3, Psmb3, Psmc1, Psmd14, Psmd9, Psme2, Psors1c2, Pspn, Pstk, Ptch2, Tep1, Ptgdr2, Ptger3, Ptger4, Ptgfr,
Ptgir, Pth2r, Ptp4a3, Ptpn22, Ptpra, Ptrh2, Pttg1ip, Pus7l, Pvrig, Pwp2, PWWP4, Pmp22, Pxmp2, Pxmp4, Pygl, Pzp2, Qars1, R3hdm1, R3hdm4, Rab11fip4, Rab13, Rab17, Rab18, Rab27b, Rab39a, Rab3a,
Rab8a, Rac2, Rad51ap2, Ramac, Ramp1, Ramp2, Ranbp2, Rapgef1, Rapgef5, Rasef, Rasgef1a, Rasl11a, Rbbp8nl, Rbl1, Rbl2, Rbm10, Rbm15, Rbm45, Rbm47, Rbm8a, RBMY1D, Rcn1, Rcan1, Rdh12, Rdh16, REG1A,
REG1B, Rel, Rep15, Reps1, Retn, Retnlb, Rex1bd, Rexo2, Rexo5, Rfc2, Rfc5, Rfx6, Rfxank, Rgn, Rgs18, Rgs20, Rgs21, Rgs4, Rgs5, Rhbdf2, Rhob, Rhobtb1, Rhobtb2, Rhod, Rhof,
Rhog, Rhoj, Rhoq, Rhov, Rhpn1, Riok1, Rmdn1, Rmp64, Rnase12, Rnf128, Rnf133, Rnf14, Rnf150, Rnf157, Rnf19a, Rnf225, Rnf43, Rnf7, Rpap1, Rpgr, Rpia, Rpl39, Rplp1, Rplp2, Rpp25,
Rpp38, Rprm, Rps14, Rps27l, Rps6ka2, Rps6ka4, Rptor, Rrad, Rragb, Rrp15, Rrp1b, Rsph10b, Rsph14, RSPH3, Rspo2, Rufy1, Rundc3b, Runx1, Rwdd4a, Rxfp4, Rxra, Ryr1, Ryr3, S100a3, S100a9,
Saal1, Sack1h, Safb2, Sall4, Sap18, Sar1a, Sarnp, Saxo4, Sbk1, Scarb2, Scart1, Scd1, SCGB1C2, Scgb3a1, Scgb3a2, Scgn, Schip1, Sdcbp2, Sdf2l1, Sdr16c5, Sdr39u1, Sdr9c7, Sec14l2, Sec16b, Sec22b,
Sec24c, Sec61b, Selenbp1, Selenop, Sell, Sema3e, Senp2, Septin11, Septin3, Serinc3, SERPINA1, SERPINA3, Serpina6, SERPINB1, Serpinb12, Serpinb13, SERPINB3, Serpinb5, Serpinb6a, Serpinb9, Serpind1, Serpini2, Sesn3, Setx, Sf3b5,
Sfrp4, Sft2d3, Sgca, Sgf29, SGO2, Sgpp2, Sgsm3, Sh2b2, Sh2d1a, Sh3bp1, Sh3tc1, Shank2, Shb, Shbg, Shld3, Shmt2, Shoc2, Shroom3, Siah3, Siglecl1, Sik3, Sil1, Sipa1l2, Sirpb1a, Sirt4,
Ska3, Slamf8, Slc10a1, Slc10a3, Slc10a6, Slc11a2, Slc12a3, Slc12a5, Slc13a1, Slc16a1, Slc16a13, Slc16a3, Slc17a4, Slc17a8, Slc17a9, Slc19a1, Slc1a7, Slc22a14, Slc22a5, SLC22A9, Slc23a1, Slc24a5, Slc25a27, Slc25a37, Slc25a39,
Slc25a41, Slc25a44, Slc26a1, Slc26a5, Slc26a6, Slc28a2, Slc2a10, Slc34a3, Slc35a2, Slc35b4, Slc35d2, Slc35e1, SLC35E2B, Slc35f2, Slc35f5, Slc35g1, Slc36a1, Slc36a2, Slc37a4, Slc38a1, Slc38a10, Slc38a3, Slc43a1, Slc43a2, Slc44a5,
Slc46a3, Slc48a1, Slc49a3, Slc4a2, Slc4a4, Slc4a5, Slc4a9, Slc6a19, Slc6a20b, Slc6a3, Slc6a4, Slc6a8, Slc8a1, Slc9a1, Slc9d1, SLCO1A2, Slco2a1, SLFN12L, Slfn14, Slfn5, Slit3, Slpi, Slx4, Smco2, Smco3,
Smim10l1, Smim10l3, Smim18, Smim23, Smim24, Smim29, Smim35, Smim40, Smim44, SMIM47, Smim5, Smoc1, Smpx, Snapc4, Snapc5, Sncg, Snd1, Snn, Snrnp200, Snrnp25, Snrpb, Sntn, Snx22, Snx32, Soat1,
Soat2, Socs4, Sod3, Sohlh1, Sost, Sox15, Sox21, Spa17, Spag11a, Spag8, Spam1, Spart, Spata17, Spata21, Spata3, SPATA31D4, SPATA31F1, Spata32, Spcs3, Spem1, Spem2, Spg7, SPIN2B, Spink14, SPINK9,
Spint4, Spmap1, Spmap2l, Spmip10, Spmip9, Spock2, Spock3, Spop, Sppl2a, Sprr4, Spta1, Sptbn5, Spx, Srbd1, Srfbp1, Srl, Srms, Srp14, Srp54a, Srpk2, Ss18, SSX4B, St3gal4, St3gal6, St6galnac6,
Stat2, Stat3, Stk32c, Stk35, Stk38, Stk4, Stkld1, Stom, Stpg2, Stra6, Strip1, Stx12, Stx18, Styx, Suclg1, Sugp1, Sult1e1, Sult2a1, SUPT20HL2, Supt5, Surf4, Susd4, Susd6, Sv2b, Svs3a,
Syce1, Syce3, Sycp3, Syndig1, Syne1, Syngr4, Synrg, Syt13, Syt4, Sytl1, Sytl5, Taar1, TAAR8, Tac4, Tacr1, Tada1, Taf1c, Taf2, Taf9, Tafa4, Tal2, Tango6, Tank, Taok2, Tas1r3,
TAS2R10, TAS2R13, TAS2R14, Tas2r146-ps1, TAS2R40, TAS2R41, Tbc1d1, Tbc1d24, Tbc1d25, Tbp, Tbpl2, Tcaf2, Tcap, Tcea3, Tceal1, Tceal6, Tcf15, TCL1B, TCP10L, Tdrd5, Tecpr2, Tecta, Tedc1, Teddm1a, Telo2,
Ten1, Tent5d, Tet3, Tex13d, Tex22, Tex29, Tex35, Tex48, Tfap2a, Tfap2d, Tfb1m, Tgm7, Thada, Thbs1, Thg1l, Thpo, Tifab, Tirap, Tktl1, Tktl2, Tlcd5, Tll2, Tm2d2, Tm6sf1, Tmc1,
Tmc2, Tmeff2, Tmem100, Tmem114, Tmem121, Tmem125, Tmem129, Tmem135, Tmem138, Tmem143, Tmem144, Tmem154, Tmem17, Tmem179, Tmem208, Tmem217, Tmem222, Tmem223, Tmem233, Tmem236, Tmem240, Tmem247, Tmem248, Tmem267, Tmem35b,
Tmem52, Tmem86b, Tmem91, Tmem95, Tmem98, Tmem9b, Tmigd3, Tmod4, Tmprss13, Tmprss15, Tmprss4, Tmprss5, Tmsb10, Tmt1a, Tnfaip2, Tnfaip6, TNFRSF10D, Tnip3, Tnnt3, Tnp2, Tns4, Toe1, Tomm22, Top3b, Topaz1,
Tor1a, Tpbgl, Tph1, Tpsg1, Traf1, Traf3ip3, Trappc11, Trappc12, Trappc13, Trappc3, Trex1, Trex2, Trh, Trim10, Trim2, TRIM22, Trim36, Trim5, Trim52, Trim55, TRIM6-TRIM34, Trim63, Trim65, Trim69, Trir,
Trmt13, Trmu, Trnt1, Trp53, Trpc4ap, Trpm1, Trpm4, Trpt1, Trpv2, Trpv6, Tsga13, Tslp, Tsnax, Tspan10, Tssk4, Ttc22, Ttc23, Ttc29, Ttc38, Ttc6, Ttll2, Ttr, Tuba8, Tubb4a, Txnl4a,
Tysnd1, Tyw5, U2af1, Uba2, Ubap2, Ube2e2, Ube2g2, UBE2L5, Ube2s, Ube2t, Ube3b, Ubl4a, Ubox5, Ubqln3, Ubxn10, Ubxn4, Ucp2, Ufl1, UGT1A3, Ugt1a7c, Umodl1, Unc119, Uqcrb, Uqcrh, Urm1,
Ush2a, Usp37, Usp44, Usp6nl, Uty, Uvssa, Vash1, Vasn, Vcan, Vcpip1, Vdac1, Vdac2, Vezt, Vgf, Vil1, Vipr2, Vit, VN1R4, VN1R5, Vpreb1a, Vps25, Vps33b, Vps37d, Vps72, Vrk2,
Vsig1, Vsig10l, Vsig2, Vstm5, Vta1, Vwa5a, Vwa5b2, Wapl, Wdhd1, Wdr1, Wdr11, Wdr17, Wdr20, Wdr41, Wdr47, Wdr74, Wfdc13, Wfdc8, Wfdc9, Whr1, Wipi1, Wnk3, Wnt5a, Wrn, Wtap,
Xpnpep2, Xtbd1, Yeats4, Yes1, Yipf7, Yod1, Ypel1, Ywhae, Ywhah, Zan, Zbtb24, Zbtb9, Zc3h12b, Zc3h7b, Zcchc12, Zcchc4, Zdbf2, Zdhhc12, Zdhhc18, Zdhhc7, Zfand2b, Zfp148, Zfp212, Zfp365, Zfp367,
Zfp414, Zfp473, Zfp503, Zfp523, Zfp57, Zfp638, Zfp639, Zfp655, Zfp775, Zfp784, Zfp830, Zfpm1, Zfyve27, Zg16, Zkscan4, Zkscan8, Zmat1, ZNF180, ZNF226, ZNF233, ZNF324B, ZNF34, ZNF397, ZNF429, ZNF475,
ZNF510, ZNF561, ZNF570, ZNF593OS, ZNF627, ZNF665, ZNF724, ZNF763, ZNF780A, ZNF791, ZNF804B, ZNF845, Zp3, Zpbp2, Zranb3, Zscan18, Zscan5b, Zwint
